Organism: Homo sapiens
Source: Rat Genome Database disease ontology annotations
Evidence codes: IAGP association of genotype and phenotype

Genes annotated directly (1):
- GATA6 (GATA binding protein 6): IAGP from ClinVar; IAGP from OMIM; IAGP from ClinVar PMID:19666519; 3 more

Disease: pancreatic hypoplasia-diabetes-congenital heart disease syndrome
A syndrome characterized by partial pancreatic agenesis, diabetes mellitus, and heart anomalies that has material basis in heterozygous mutation in GATA6 on chromosome 18q11.2.
Identifier: DOID:0111733
Synonyms: congenital pancreatic hypoplasia with diabetes mellitus and congenital heart disease; GATA6-RELATED CONGENITAL HEART DISEASE WITH OR WITHOUT PANCREATIC AGENESIS OR NEONATAL DIABETES; HDCA; heart defects, congenital, and other congenital anomalies; PACHD; pancreatic agenesis and congenital heart defects
Parent terms: is a autosomal dominant disease; is a pancreatic agenesis; is a congenital heart disease; is a syndrome; is a diabetes mellitus
